# NONMMUG022218

Organism: Mus musculus
Source: miEAA, NPInter mature

microRNAs (2):
- mmu-miR-141-3p
- mmu-miR-200a-3p
